Organism: Mus musculus
Source: Gene Ontology annotations
Aspect: biological process
Evidence codes: IDA direct assay; IEA electronic annotation; IMP mutant phenotype; ISO sequence orthology

Genes annotated directly (1):
- Lamtor2 (late endosomal/lysosomal adaptor, MAPK and MTOR activator 2): acts upstream of or within, IDA (occurs in focal adhesion) PMID:24841562; IMP (occurs in focal adhesion) PMID:24841562; ISO PMID:24841562 | involved in, IEA

Further genes annotated to more specific terms (80):
Abl1 Actg1 Acvrl1 Ankrd28 Apod Arf6 Arhgap6 Camsap3 Capn2 Cfl1 Clasp1 Clasp2 Col16a1 Coro1c Cttn Cul5 Dapk3 Dlc1 Dmtn Dusp22 Dusp3 Efna5 Enpp2 Epb41l5 Epha3
Fam107a Fermt2 Fmn1 Gpm6b Grem1 Hrg Iqgap1 Iqsec1 Itgb1bp1 Kdr Ldb1 Limch1 Lims1 Lrp1 Macf1 Map4k4 Mapre2 Mmp14 Myh9 Myoc Nrp1 Osbpl3 Pak4 Peak1 Phldb2
Pik3r1 Poldip2 Ppm1f Prkca Pten Ptk2 Ptpn11 Ptpra Ptprj Rab40c Rac1 Rcc2 Rhod Rhou Rnf7 Rnf7l Rock1 S100a10 Sdc4 Slk Smad3 Src Tek Thy1 Tsc1
Vapa Vcl Vegfa Wdpcp Wnt4

GO term: regulation of cell-substrate junction organization
Any process that modulates the frequency, rate or extent of cell-substrate junction organization.
Identifier: GO:0150116
Parent terms: is a regulation of cellular component organization
Regulates: regulates cell-substrate junction organization
Child terms with annotated genes: regulation of cell-substrate junction assembly (75); regulation of focal adhesion disassembly (9); positive regulation of cell-substrate junction organization (42); negative regulation of cell-substrate junction organization (21)
